Organism: Homo sapiens
Source: TFLink, small- and large-scale evidence

Targets (509):
AAAS, ABCB6, ABCF2, ACOX1, ACSF3, ACTB, ADAM22, ADAMTS9, ADM5, ADRA1D, AGTRAP, AIG1, AK2, AKAP13, ALDH1A2, ALPK1, AMBN, AMOTL2, ANAPC13, ANKRA2, ANKRD10, ANKRD23, ANKRD24, ANKRD40, AP3B1,
ARHGAP15, ARHGAP24, ARHGAP32, ARHGAP40, ARID1A, ARID2, ARL2BP, ASTE1, ATAD2, ATAD3A, ATAD5, ATP13A2, ATP5F1D, ATXN1, AVPI1, AZIN2, B4GALT6, BACH1, BACH2, BBS5, BBS9, BBX, BHLHE40, BMERB1, BMPR1A,
BRWD1, BST2, BTN2A1, BTN2A2, BYSL, C10orf67, C11orf65, C19orf47, C22orf31, C4orf46, C5AR1, CABLES1, CALCOCO1, CALHM2, CAPN12, CAPZA2, CARD8, CASTOR3P, CCBE1, CCDC102A, CCDC159, CCDC192, CCDC85C, CCNE2, CCNG1,
CCNG2, CCNI, CCP110, CCPG1, CCR10, CCT6B, CD59, CDC42EP3, CDC42EP4, CDK1, CDKN2AIP, CDKN2C, CEBPG, CEP63, CHKB, CIRBP, CLCN3, CLSTN3, CLTC, CMIP, CNRIP1, CNTNAP1, COL4A5, COL4A6, COL6A1,
CREM, CRIP3, CRYBG3, CTDSP1, CTDSP2, CTTNBP2, CUL1, CYP27C1, CYP4V2, DBNDD1, DCAF6, DCP1A, DCP2, DDHD2, DDX3X, DHRS12, DIPK1B, DLC1, DLEU1, DMRTA2, DMXL1, DNAJB6, DSE, DTNA, DUSP6,
DVL3, DYRK2, E2F5, E2F7, ECE1, ECM1, EFEMP1, EFHC1, EFHD2, EFNA4, EFNA5, ELF1, EMC9, EMP1, ENC1, EOLA1, EPB41, EPPK1, ERAP1, ERN1, ETFDH, ETV2, ETV5, EVA1B, EXD2,
EXOSC3, EXTL3, EYA1, FAM120AOS, FARP1, FAT3, FBLN1, FBRS, FBXO15, FERMT2, FERRY3, FHL1, FKBP7, FNDC3A, FOXB2, FOXP1, FRMD4B, FSBP, FZD1, FZD2, GALNTL5, GAS1, GBA1, GET4, GFRA3,
GLI3, GLIS1, GNAL, GNG5, GPC6, GRAMD4, GRWD1, GSE1, GTSE1, H2BC18, H2BC5, H3C1, HBP1, HDAC1, HES1, HES4, HEY2, HINT3, HJV, HMGA2, HMMR, HNRNPH1, HNRNPU, HOXA10, HOXA3,
HOXA9, HOXB3, HOXB9, HOXC4, HSP90AB1, HSPB1, HSPD1, HSPE1, HSPE1-MOB4, IER2, IFI6, IFIT1, IFT140, IGF2BP3, IGFL4, IGHMBP2, INSM1, IRX3, ISG15, ISLR2, ITGB5, ITSN1, JARID2, JCAD, KBTBD2,
KCND1, KCNJ2, KCNK1, KCNN4, KDM4B, KDSR, KIAA0319, KIFAP3, KIFC2, KLF13, KLHDC9, KLHL7, KMT2B, KMT2D, KRABD4, KSR1, LAMB1, LAMP1, LARP4, LIG1, LIMA1, LIMK1, LMLN, LRR1, LRRC37B,
LSR, LTBP4, MAD2L1BP, MAFK, MAPK14, MAPK4, MAPK8IP2, MAPKAPK3, MARCHF5, MCC, MDM2, MECOM, MED18, MED20, MFN1, MFSD1, MFSD11, MFSD12, MIIP, MLLT3, MNS1, MNT, MOB1A, MPP7, MROH8,
MRPL21, MRPS18C, MRPS6, MSANTD2, MSANTD3, MSRB1, MTCH2, MTF2, MTFR1, MTHFR, MTRFR, MTUS1, MVB12A, MXI1, MYBL1, MYL12A, N4BP2, NAV2, NBPF19, NCAM1, NDEL1, NDUFB10, NDUFS7, NECTIN3, NEDD4L,
NEK11, NEURL1, NFAT5, NFE2L2, NFIB, NFKBIZ, NKX3-2, NOLC1, NOTCH2NLA, NPAS3, NR4A2, NRSN2, NUDCD2, NUP98, PAXBP1, PCGF2, PCNX4, PDGFB, PDLIM3, PDZRN3, PER3, PGAP2, PGAP4, PGGT1B, PGM1,
PHF2, PHF20, PHF21A, PIERCE2, PIK3IP1, PIM2, PIP5KL1, PITX2, PJA2, PLD3, PNPLA7, POFUT3, POLD2, POLDIP3, PPAN, PPP2R5C, PPP2R5E, PRAF2, PRKD3, PRSS16, PSD3, PSMG2, PSMG3, PSTK, PTCH1,
PTK6, PTPN12, PTPN13, PTPRD, PTPRM, PYROXD1, QKI, RAB33B, RAD51AP1, RANBP9, RAVER2, RBL1, RBM39, RBPJ, RCC1, RDX, RFTN1, RHBDF2, RIMS3, RMC1, RNF122, RNF44, ROBO1, RPL27A, RPL41,
RPN2, RPS29, RPSA, S100A11, SAFB2, SAP30, SATB1, SCML2, SDE2, SEC31A, SELENOK, SEMA6A, SERTAD4, SET, SIX4, SKIDA1, SLC11A2, SLC16A11, SLC1A3, SLC22A31, SLC25A53, SLC33A2, SLC35G2, SLC41A2, SLC5A3,
SLFN5, SLIT2, SMAD1, SMCO2, SMG6, SMG8, SNIP1, SORT1, SOX12, SPACA6, SPATA1, SPIRE1, SPRYD4, SQLE, SRSF2, SRSF3, SSBP1, SSBP2, STAT1, STRN3, STX18, STX2, SUB1, SULF2, SULT2B1,
SUMF2, SUPT16H, SYNCRIP, SYNE1, TAFAZZIN, TAGLN2, TBC1D9, TBL1X, TCF3, TEN1, TENM4, TEX264, TFAP2A, TFAP4, TGFBR3, TGIF1, TIMM21, TJP3, TLE6, TMEM107, TMEM123, TMEM245, TMEM248, TMEM260, TMEM62,
TMEM72, TMEM94, TMOD1, TNRC18, TNRC6B, TOP3B, TP53I11, TRAIP, TRDMT1, TRIM32, TRIM41, TRIP6, TRPC4AP, TRPS1, TSC22D4, TSHZ2, TSPAN11, TSSK3, TTC39C, TTF2, TTI2, TTYH2, TUB, TXNDC12, UBB,
UBC, UBE2D3, UBE2N, UBE2Q1, UBE4B, USP13, USP44, VILL, VIM, VMP1, VWDE, WBP4, WDR62, WDR70, WNK3, YIF1B, YWHAZ, ZBED3, ZBTB17, ZBTB38, ZDHHC24, ZEB2, ZFP36L1, ZFTRAF1, ZMIZ1,
ZNF335, ZNF33B, ZNF394, ZNF423, ZNF503, ZNF573, ZNF608, ZNF652, ZNF827

Transcription factor: PRDM4 (PR/SET domain 4)
